RAB31 (Homo sapiens): relations recorded in MSigDB transcription factor motif sets

RAB31 has its expression controlled by ARNT; ITGAL; MAZ; MYC; SP1; ZBTB14.